Organism: Homo sapiens
Source: CellMarker 2.0
Tissue: Lymph node
Condition: Nodal B-cell lymphoma

Marker genes (5):
- IL2RA (interleukin 2 receptor subunit alpha): experiment (PMID 32541878)
- CD3: experiment (PMID 32541878)
- PLAC8 (placenta associated 8): experiment (PMID 32541878)
- CD4 (CD4 molecule): experiment (PMID 32541878)
- KLF2 (KLF transcription factor 2): experiment (PMID 32541878)

Cell type: T helper(Th) cell, Lymph node, Nodal B-cell lymphoma
Papers: Dissecting intratumour heterogeneity of nodal B-cell lymphomas at the transcriptional, genetic and drug-response levels. Nature cell biology 2020 (PMID 32541878)
